PUROMYCIN
Homo sapiens, DGIdb

Targets (8):
- AGTR2 (angiotensin II receptor type 2): NCI
- CD34 (CD34 molecule): NCI
- FCGR3A (Fc gamma receptor IIIa): NCI
- FCGR3B (Fc gamma receptor IIIb): NCI
- HSPA4 (heat shock protein family A (Hsp70) member 4): NCI
- PTH (parathyroid hormone): NCI
- TAC1 (tachykinin precursor 1): NCI
- TP53 (tumor protein p53): NCI
